Organism: Homo sapiens
Source: miEAA, miRPathDB GO Biological process mature

microRNAs (18):
- hsa-miR-1-3p
- hsa-miR-143-3p
- hsa-miR-144-3p
- hsa-miR-145-5p
- hsa-miR-146a-5p
- hsa-miR-17-3p
- hsa-miR-181a-5p
- hsa-miR-200a-3p
- hsa-miR-200b-3p
- hsa-miR-200c-3p
- hsa-miR-203a-3p
- hsa-miR-205-5p
- hsa-miR-29a-3p
- hsa-miR-29b-3p
- hsa-miR-34a-5p
- hsa-miR-422a
- hsa-miR-585-3p
- hsa-miR-6826-5p

microRNA set: positive regulation of ERK1 and ERK2 cascade
